Organism: Homo sapiens
Source: Harmonizome dataset HPO Gene-Disease Associations
Set type: phenotype
Association: gene-phenotype associations by mapping disease genes to disease phenotypes
Measurement: association by data aggregation

Genes (9):
SPAST, TBX6, HTRA1, PRKCSH, FHL1, VANGL1, HGD, VCP, SEC63

Gene set: back pain
An unpleasant sensation characterized by physical discomfort (such as pricking, throbbing, or aching) localized to the back. (Human Phenotype Ontology, HP_0003418)
Link: http://compbio.charite.de/hpoweb/showterm?id=HP:0003418
